Organism: Homo sapiens
Source: Enrichr library Rare Diseases AutoRIF ARCHS4 Predictions
Set type: genes associated with a disease
Resource: https://amp.pharm.mssm.edu/geneshot/

Genes (200):
ACP5 ACSL1 ADA2 ADAM8 ADAP2 ADGRE2 ALOX5 AMPD3 AOAH AP5B1 APBB1IP APOBR AQP9 ARAP1 ARHGAP27 ARHGAP30 ARHGAP4 ARRB2 BCL3 C1QA C1QB C1QC C2 C3AR1 C5AR1
CCR1 CCR5 CD14 CD163 CD4 CD53 CD68 CD86 CEBPB CHST15 CMKLR1 CREG1 CSF1R CTSB CTSD CTSH CTSS CTSZ CXCL16 CYBA CYBB CYP27A1 CYTH1 CYTH4 DHX58
DOCK2 EFHD2 EHBP1L1 EHD1 EMILIN2 FCER1G FCGR1A FCGR2B FCGR2C FCGR3A FCGRT FERMT3 FGR FLVCR2 FMNL1 FOLR2 FTL GAA GBP2 GMIP GPR84 GPSM3 GRN HCK HCLS1
HK3 HLA-A HLA-B HLA-DRB1 HLA-E ICAM1 IFI30 IFNGR2 IL10RA IL17RA IL4R IL6R IRF1 IRF5 ITGAM ITGAX KCNQ1 LAP3 LAPTM5 LCP1 LCP2 LGALS9 LGMN LILRA6 LILRB1
LILRB2 LILRB3 LILRB4 LILRB5 LITAF LRG1 LRRC25 LSP1 LYN MAN2B1 MGAT1 MPEG1 MS4A7 MYO1F MYO9B NADK NCF1 NCF1C NCF2 NCF4 NCKAP1L NFAM1 NFKB2 NFKBIE NINJ1
NOD2 NPL NR1H3 OGFR OSCAR PARP10 PFKFB3 PIK3AP1 PIK3R5 PILRA PLAUR PLCB2 PLEKHO1 PLEKHO2 PPM1M PPP1R18 PRKCD PSAP PTAFR PTPN6 RAB7B RAPGEF1 RASSF4 RASSF5 RELB
RHOG RIN3 RNASE1 RNF19B RPS6KA1 SBNO2 SDS SECTM1 SH3BP1 SIGLEC1 SIGLEC9 SIRPA SLC11A1 SLC15A3 SLC43A2 SLC7A7 SLCO2B1 SMAP2 SPI1 SQOR STAB1 STAT6 STK40 STX11 STXBP2
TAP1 TBXAS1 TCIRG1 TEP1 TFEB THEMIS2 TLR2 TLR4 TLR8 TMEM127 TNFAIP2 TNFRSF14 TNFRSF1B TNIP1 TOM1 TPP1 TRAF1 TYMP TYROBP UNC93B1 VASP VAV1 VSIG4 WAS ZC3H12A

Gene list: Mikulicz disease
